Organism: Homo sapiens
Source: Harmonizome dataset GO Biological Process Annotations 2023
Set type: biological process
Association: gene-biological process associations from curated gene annotations
Measurement: association by literature curation

Genes (13):
BMP4 BMPR1B BMPR2 COL13A1 DLX5 FGFR3 FOXC1 HOXA11 INPPL1 MEF2C SCX TMEM119 TRPV4

Gene set: endochondral bone morphogenesis
The process in which bones are generated and organized as a result of the conversion of initial cartilaginous anlage into bone. (Gene Ontology, GO_0060350)
Link: http://amigo.geneontology.org/amigo/term/GO_0060350
